# Mouth Diseases

Organism: Homo sapiens
Source: Enrichr library DisGeNET
Set type: genes associated with a disease
Resource: https://www.disgenet.org

Genes (16):
PLB1, TP53, DDIT4, FGFR1, CYP26B1, DNAJA1, CHAF1B, S100A12, CRP, BRCA1, FANCG, CHAF1A, GDF15, HSPA14, GSS, PTGS2
